Gene set: amyloid precursor protein catabolic process
Species: Homo sapiens
Database: Harmonizome dataset GO Biological Process Annotations 2025
Description: The chemical reactions and pathways resulting in the breakdown of amyloid precursor protein (APP), the precursor of beta-amyloid, a glycoprotein associated with Alzheimer's disease. (Gene Ontology, GO_0042987)
Link: http://amigo.geneontology.org/amigo/term/GO:0042987
Set type: biological process
Association: gene-biological process associations from curated gene annotations
Measurement: association by literature curation

Genes (16):
ADAM10, ADAM17, PSEN2, NCSTN, ADAM9, DYRK1A, APH1A, PSENEN, ADAM19, APOA1, CLN3, ABCG1, PSEN1, APH1B, BACE1, ABCA7
